Organism: Aspergillus nidulans FGSC A4
Source: Gene Ontology annotations
Aspect: cellular component
Evidence codes: IBA biological aspect of ancestor; IDA direct assay

Genes annotated directly (2):
- ANIA_10735 (uncharacterized protein): is active in, IBA
- chsB (chitin synthase class II): located in, IDA PMID:25955346

GO term: porous cell septum
A septum or cross wall which does not entirely span the space between two portions of cell wall and may contain a specialized central pore structure. A porous septum allows the movement of organelles and/or cytoplasm between compartments.
Identifier: GO:0000934
Parent terms: is a cell septum
